# adenylylsulfate kinase activity

Organism: Drosophila melanogaster
Source: Gene Ontology annotations
Aspect: molecular function
Evidence codes: IBA biological aspect of ancestor; IEA electronic annotation; ISS sequence or structural similarity

Catalysis of the reaction: adenosine 5'-phosphosulfate + ATP = 3'-phosphoadenylyl sulfate + ADP + H+.

Genes annotated directly (1):
- Papss (PAPS synthetase): enables, IEA; ISS; IBA

Identifier: GO:0004020
Synonyms: adenosine-5'-phosphosulfate 3'-phosphotransferase activity; adenosine-5'-phosphosulphate 3'-phosphotransferase activity; adenylyl-sulfate kinase activity; adenylyl-sulphate kinase activity
Parent terms: is a kinase activity; is a phosphotransferase activity, alcohol group as acceptor
